# ASCL1 (achaete-scute family bHLH transcription factor 1) (part 2 of 6)

Organism: Homo sapiens
Source: GTRD 20.06
Method: at least one ChIP-seq meta-cluster of the factor in the promoter, -1000 to +100 bp from the transcription start site

Bound genes, continued:
PDS5A, PEX1, FCHSD2, ENSG00000279362, ENSG00000213216, ABCD4, RASGRF1, DDN, H2BC9, LOC124901525, TCEA2, CTIF, ENSG00000255595, IMPA1, LRRC43, PGLS, ERMP1, ENSG00000231150, GSAP, ENSG00000254779, CTR9, STPG3-AS1, KCNH1, ASTILCS, POSTN,
MAP3K10, ACAP3, MSANTD2, COA1, LITATS1, OR8G1, CKAP4, ADIRF, GNG4, RNASET2, CA6, FERMT1, AC009495.1, MIR6821, LINC00601, TSEN2, MNMIP1, AC009097.1, WHR1, AL512274.1, AP000936.1, KPNA4, HCG18, ENSG00000280575, TMEM45B,
ZNF814, GCGR, S100A7P1, TMEM191A, RAB30, LOC124901355, RASSF3, NKAIN1, ACTN4, B3GALT5, STIMATE, SLC25A42, CLDN5, PRKCQ-AS1, LRRC1, CLCA4-AS1, PYROXD1, GNAS, DNAH11, IFT88, CCDC88A, NR4A3, KCNIP1, SBK1, ENSG00000280239,
GCA, ENSG00000236535, ENSG00000255508, STIM1, SARDH, SSR1, DDX59-AS1, AL157709.1, CAMK2B, HIP1R, PRAMEF9, CSMD1, SCAPER, PCGF6, ENSG00000219928, AL583839.1, SUCO, ENSG00000230992, MT-TY, ENSG00000254966, TEX46, RBBP6, ENSG00000275386, AP003174.1, PSAT1,
IL1R2, TSNARE1, ADSS2, RNA5SP43, IWS1, NDUFS5P1, EAF2, LINC01271, ENSG00000204529, TUBGCP4, ENSG00000276496, AC005392.3, ULBP1, PITPNB, EIF2D, SCAND1, LRRC61, MYLK3, AK3P3, MIR200C, LIPT1, ENSG00000235060, LHX9, ZBTB12, ENSG00000274256,
AHCY, CRELD2, LOC101929698, U7, AC112493.1, ENSG00000261029, ENSG00000203546, CREBL2, PPM1D, ENSG00000245694, ENSG00000250634, FAM13B, PER2, PPP2R5D, ENSG00000231747, PLEKHH2, ENSG00000273167, CCDC90B, USP33, SCML4, EVX1, SSNA1, ENSG00000228051, AC020634.2, ENSG00000242552,
AC087260.1, DNAJC21, STAT2, ST3GAL3, ZKSCAN1, VWA5B2, RNF14, AC092675.1, CXCL2, INTS2, CPS1, ZSCAN29, NEK2-DT, KCTD8, FCSK, CPNE5, LIN7A, ZNHIT2, TPM1, SEPSECS, RBM38, PIGN, TNS2-AS1, PPP1R26-AS1, MLC1,
WBP1, GPN2, MESD, GPR160, ZNF781, ENSG00000278151, ENSG00000197099, MAGOH-DT, TMEM184A, AC128709.1, ZNF569, ENSG00000272192, AP3D1, KLHDC10, HMBS, LINC01864, TOP6BL, AC096992.2, SMPD4, APPL1, AC002310.2, LOC101927687, ENSG00000283332, MIR5584, USP27X,
SDR39U1, RHOC, DLGAP4, CACNB3, LY6G6D, ENSG00000231793, EXOC7, TMEM130, CCZ1P1, ZNF142, ENSG00000255983, XKR9, EED, KRT19, PRKAG2, STAG1, CIDEB, PHACTR3, KCTD21, SVIL, LONP1, ENSG00000224916, PITPNM2-AS1, OR6K3, CTDP1,
LOC124904890, AC106789.1, CDH22, GGT6, SACK1D, SUPV3L1, STPG1, ZNF532, LOC100419318, SMIM43, ENSG00000224647, SRGAP2, ENSG00000139323, OLFM1, CST6, IQGAP1, TTC39B, PHKG2, RPS13P8, LINC02281, ENSG00000234721, SAXO6, LINC02043, ENSG00000224933, DUS4L,
FRMPD1, CNNM4, MANSC1, RNU6-39P, LOC124900481, DTWD1P1, AC012442.2, H3P9, AC068993.2, FPGT, RNU6-90P, ENSG00000260971, NIBAN1, MFNG, AC000403.1, ATP6V1C2, MTMR3, ATXN7L3B, ENSG00000270714, ENSG00000264914, KXD1, GALP, RNA5SP491, PRAME, RNU6-1276P,
SF1, AC010163.1, ENSG00000283253, LOC124900246, RNU6-145P, PHF7, MIR100HG, LINC01973, PLCH1, MGST3, RPS25, ENSG00000196605, MRPL12, AC009061.1, AGRN, LOC102724087, ZNF786, FBXO45, GOLGA4-AS1, AL590727.1, AL355870.1, SCN8A, LINC00939, ENSG00000279227, PRRC2C,
ENSG00000260282, ENSG00000239985, ENSG00000278909, INO80C, DGCR10, KCNJ4, PDSS1, TTTY14, PIGH, ENSG00000253606, TPMT, AC009522.1, KIF16B, ISOC2, SLC25A33, PEAR1, ATAT1, EIF3A, BMPR2, DYRK4, ENSG00000249888, ATAD2B, LCN12, PEX16, ARHGAP42-AS1,
DHRS7, SIX5, ENSG00000253618, BTBD3-AS1, BCAS4, ETFDH, CMC4, ENSG00000279310, KCNQ5-AS1, TAOK3, IGLV4-60, IFNG-AS1, GSS, GMCL1, SORBS1, ZNF606, IGLV3-9, AC079766.1, UBE2V1, SFMBT1, RFC1, GSTZ1, ENSG00000266969, PRR13, DLG2,
LINC01134, OR51P1P, ENSG00000274755, SATB1, CD101-AS1, ATF1, KRT18P55, LINC01354, C11orf98P3, TRIM41, KCTD16, ALOX12B, NDUFV3, AC116609.2, AC025280.1, ENSG00000203441, GPR37L1, ELANE, AL392048.1, PIK3C3, LINC02841, ITGA7, ENSG00000244153, ZBED11, ARRDC1,
ENSG00000259121, ENO3, NCBP2, GALK2, TRAJ21, HSD17B1-AS1, TMEM255B, ZC4H2, USP14, KANK2, ENSG00000256594, SSTR2, SLC19A2, SLC20A2, TUBA3FP, CADM4, DDIT4-AS1, ENSG00000267518, LACTB2-AS1, ZNF132, CDK5RAP2, TMEM108, LINC01805, ENSG00000233885, TP53I11,
AL157414.2, ENSG00000282978, ENSG00000218617, MINDY2, IBA57-DT, MIR5702, LRRC27, MRPL21, FGF12, ARL2-SNX15, ENSG00000249494, CFAP144, AIP, SLAIN2, SCP2, ME3, REEP2, TMEM176A, LINC01527, MCF2L2, LINC02846, LOC100422287, IGFBP2, ENSG00000227971, OGDH,
ENSG00000262235, AC072062.1, DCLRE1C, ENSG00000158169, ENSG00000281100, AC010729.2, PROX1, CDC5L, HSD11B2, ENSG00000280143, ENSG00000279650, CLMP, RPL30, AC025437.3, PSMD11, NEUROG2-AS1, ENSG00000267475, ENSG00000261832, TSPAN19, ATP1B1, VPS51, ZNF474-AS1, PPM1J, GBP3, ABAT,
AMMECR1LP1, PRSS53, SKIC3, AL355472.2, TJP2, FOXRED1, NARF-AS2, CD55, AP003086.2, ZNF221, DIAPH3, PRDX6, AL035701.1, IQCC, ENSG00000267583, RAB4B, ENSG00000200814, SLC2A11, DHX16, AC007272.1, ENSG00000124593, KIR3DP1, NCAM1, FMNL2, SAMD13,
AC096644.3, LINC02985, LNX2, PIK3AP1, ASCC1, ENSG00000279093, RND1, AC003685.1, GOLIM4, LINC00667, HLCS, PPP1R3E, GABARAPL1, Z95114.4, MIR6507, LOC101926964, ZNF816-ZNF321P, SBF1P1, PDLIM4, MSMO1, MIR210HG, AL591895.1, KIF2C, DENND2B, RPL21P87,
NME1, AP001178.2, AC012508.2, IER5L, ENSG00000279415, ZNF335, PPP1R21, POFUT2, ENSG00000259117, MPO, MAGOHB, EFCAB5, IQCB1, SPON2, SEC24C, ENSG00000255182, ENSG00000258666, RPL34, YIPF1, PTPN23, GDF9, TBL2, VSIR, GFM1, AL121892.1,
COMMD7, LINC01047, TXNRD2, EXD2, AC073508.3, EML5, LINC00240, RPL32, USP27X-DT, MT-ND4, ENSG00000276116, NIPAL1, PNMA1, AC018553.2, MFSD11, NUSAP1, GPR18, ENSG00000245904, AL138731.1, ENSG00000157306, TTBK2, AC011363.1, FTLP18, KDM5B, CAPN3,
MZF1, ICMT-DT, RN7SKP19, BANP, ARL16, RPL7P12, COL22A1, RAB3IP, SLX4IP, GCG, RN7SL717P, LOC105376219, LINC01779, ATP23, NCOA5, ALKBH8, EBAG9, GATAD2A, TMC8, EXOC8, CNTD1, ENSG00000237137, SP3, ENSG00000276427, BSDC1,
SHANK1, ACTG1, MT-CO1, CLDN9, ENSG00000248554, COX6A1, ZNF324, AC010768.2, NOTCH4, PRIMPOL, RARA-AS1, COPS3, ENSG00000225209, HIGD1C, SBF2, SRRM2-AS1, EDC4, EPHA4, PPFIBP2, AL162595.2, AC084082.1, POMT2, CLCN3P1, ENSG00000253041, C19orf25,
NELFCD, CCT2, LBR, MT-ATP6, SYT11, AL391421.1, MAD2L2, SALL3, ENSG00000243243, TRAV6, PPFIA1, ATP8A1, SNX6, SP110, LYPD5, MIDN, SURF1, NPHS1, ADH1A, ENSG00000203855, MEGF8, EMC8, PADI1, WDR77, AC008738.2,
TXNL1, LOC124904863, ENSG00000273724, KCNIP2-AS1, GHDC, NASP, GCH1, ARHGAP23, ENSG00000231856, TMEM41A, WDR72, CUL7, ENSG00000267594, LUC7L2, ENSG00000233396, LINC00323, CC2D2B, SLC26A4, MRTFA, TRAF6, SH3BGRL3, ENSG00000257129, BTG2-DT, RCAN1, TEKT3,
ENSG00000280987, AC002101.1, LINC00689, FIRRE, AC018521.3, LBX2-AS1, KRT71, PGCKA1, CGN, SNX25, ZNF423, H2BC4, TWF1, BCAN, B3GNT6, LOC100421646, B3GAT3, CENPC, ENSG00000244167, WDR44, RN7SL688P, GABRA5, LINC01634, MIR4703, NRIP2,
TADA1, SNRPE, B9D2, TRIOBP, IQSEC1, AC073878.2, SPMAP2, ENSG00000272896, UBA52, LINC02833, C22orf39, LINC02400, LOC105376034, PRKCG, VPS33A, ENSG00000249650, ZNF613, TRAPPC10, SGIP1, HSPD1, C6orf141, TRIB3, ENSG00000275613, ABCE1, ZNF140,
ENSG00000276074, DNASE1L2, WDR82, STXBP5L, PABPN1, HCG9, FBXO31, UBN2, NAA40, VMA22, PUS10, INVS, ENSG00000261235, PRSS23, UGT3A1, DLL1, KRT10, ORMDL3, B4GALNT3, AC090099.1, MCAT, PANX1, SERPINE1, CCDC102B, TMEM205,
ENSG00000254555, YEATS2, SOST, ENSG00000184523, CARHSP1-DT, F2RL1, LINC02984, RAG1, ANKH, ABLIM1, ENSG00000179038, FAM110B, GRB14, CT69, POLB, RNU6-1183P, THEM4, SNX18, ZNF213, GIPR, SLC17A8, ENSG00000225681, ENSG00000270604, ZNF671, RUVBL1-AS1,
ENSG00000184220, RNU4-2, RBSN, RFFL, OSBP, DHX40, ZNF491, LOC105372441, AC135782.3, SHMT2, ENSG00000230515, ENG, RNU6-692P, KTI12, PAFAH1B2P2, TIGD2, ENSG00000177418, RNU6-442P, CHAMP1, GAPVD1, FBXW5, NARF, CXADR, RPLP1, DUSP6,
CLEC16A, RPL21, SORBS3, ENSG00000270344, ENSG00000236258, PTGES2, SMG1P3, PRAP1, RNF114, IL34, ATP6V1G1P4, URGCP-MRPS24, MIR1-1HG, PNRC2, RAD17, OR2L1P, LFNG, ENSG00000176912, AC105265.4, ENSG00000260057, RPS27P30, TMX4, VWA5B1, PARK7, TENT5C-DT,
SCMH1-DT, CFAP119, KLF15, TEDC2-AS1, SWT1, ACTN1, FRRS1, LOC105372143, AC104662.2, GPAA1, MIR3158-2, TOPBP1, FABP5P3, P2RX6, TMTC2, TSPAN14, UBE2S, OR10Z1, PTPN4, PSG5, ZGPAT, USP31, ENSG00000283580, LINC01625, NDFIP1,
VKORC1, SNORA74, NFIA-AS1, ATP13A2, ZFP62, MIR5698, MYCBP, RAD9A, MRGPRG-AS1, THRA, RAB4A, LINC01089, RICTOR, DTD1, CAPS, SYT5, ZNF276-AS1, BHLHE22-AS1, ENSG00000244361, FHAD1, UQCC2, WASL, CHEK2P2, RAB11A, LOC124901861,
ANKRD19P, ENSG00000280182, NFATC3, SCARNA17, TAF3, MIR5787, KLHL13, AMBRA1, RNU1-132P, AC051619.7, GABRQ, MKRN2OS, BTF3, PIGP, ENSG00000225920, RELCH, ENSG00000248374, LOC101929413, ENSG00000260209, AL021393.1, AL031432.3, AL359182.1, RGS3, ACAP1, ANXA2,
SELENOP, KHDRBS3, ZNF849P, PARD6A, PRPF18, RNU12, DCUN1D5, SLC39A11, AP5S1, SLC22A10, LOC105371597, DDX1, ZFC3H1, ATPAF1, LOC124904546, STK40, TUBD1, ZNF382, ZNF620, KIF26B, GINM1, ATP6V0C, TOB1-AS1, ENSG00000253105, AC010327.5,
RP9P, CDRT7, LOC101928053, ENSG00000227499, ENSG00000253320, PHF21A, AC027335.1, ATP6V1H, AC002064.2, DNAJB6, NCKAP5L, ENSG00000266929, ATG9A, LOC100128770, OSGIN2, ST8SIA5, NELL2, C16orf89, IL17D, ENSG00000228624, MSRB1, PGM3, ACP6, LILRB3, AP001172.2,
ENSG00000249673, SIGIRR, ST7-AS2, UHRF1, HPRT1, MIR5694, AL359711.2, AC005779.2, MIR522, MIR653, FOXI1, ENSG00000133961, ETV5, FAM163A, ENSG00000266527, GALNT4, AC010632.2, ANAPC13, ENSG00000225914, R3HDML-AS1, PRKAR1B, ELFN2, RPL19, LINGO1, ENSG00000261423,
RN7SL1, LOC100421336, MBD5, ADGRE5, SFN, ATF6, APBB2, AC020980.1, TTLL5, ZDHHC17, MVB12B, LINC02755, YWHAH, OLAH, RNU6-254P, TSKU-AS1, EIF3F, ENSG00000236876, ENSG00000280335, LOC105372435, RNU6-1265P, RNU6-121P, JRKL, XPR1, ENSG00000274064,
ENSG00000283554, GAPDHP54, RAB7B, APLNR, LOC100131496, RLF, ATOSB, ENSG00000205056, PPP1R2, NDUFA6-DT, MAPK10, CDH15, PDLIM2, AKAP2, AC011456.1, MIR6774, PEX12, EMC4, TRIM36, ENSG00000254929, KRT8P39, SLC9D1, AMPD1, NRXN2, SOX9-AS1,
PIPOX, TTC41P, PCGF3, POLR3C, GNG2, AC002456.1, MAPK15, FBXO7, ENSG00000258734, SLC12A2-DT, SLC25A13, PPP1R14A, RNU2-17P, TNRC6C, KBTBD12, COPZ1, FGG, SLC41A3, TMPRSS3, AC011815.1, IL16, RNF216P1, DGKE, SPAST, NFIA-AS2,
ENSG00000268510, BNIP3L, AC044840.1, ENSG00000229440, ACYP1, RALB, E2F4, ATF6B, ENSG00000255725, ZNF397, RPL9P28, LOC124900378, ENSG00000178636, AFF1, SPAG17, MIR762HG, AGBL2, ADARB2, FAM111A, ANKFY1, EDAR, RN7SL822P, DDX56, SPSB4, LOC100128079,
ALDH2, SLC2A13, SLC7A8, PRKAB2, PI4KA, SIRT1, ZNF202, ENSG00000197943, ZNF566, CDKL2, TDH, ATP6V1G2-DDX39B, IGFN1, AL627171.1, AC010997.2, IVNS1ABP, IMPA2, JAKMIP1-DT, ENSG00000283618, RN7SL57P, TECR, ENSG00000250910, AC023300.1, MTAP, ENSG00000267422,
ENSG00000274225, EEF1E1, LOC107985122, CYB5D2, PRSS3P1, FOXP2, SLF2, ENSG00000262302, GPS2P1, CALCOCO1, MED16, RPRD2, SPG11, MTATP6P29, NRBP1, INIP, CLCNKA, PIGC, ERBB2, NUP62CL, PSD4, PPM1G, AC073311.1, ENSG00000245330, AP4B1,
DYM, EPOR, ENSG00000232273, GPR19, ENSG00000278952, RGMB, MPHOSPH8, SMU1, ASNSD1, MME, BFSP1, CFAP206, CDC45, IFT56, LOC101927572, ZNF280B, ENSG00000227543, DROSHA, POLD2, ENSG00000219926, ZNF724, ARL3, SOX12, KRT18P31, FGF19,
ENSG00000258082, SRP72P2, MGAT1, EPHA8, DAD1, UMODL1, WDR47, EXD1, GOLGA1, PTPRD-AS1, SRCIN1, CNN2P10, FAM86JP, ISY1, PRKCH, AL354810.1, CPE, NTHL1, MBTPS2, AC006238.1, PIP5K1A, KDM5A, FNDC5, MIR5692B, AC022726.2,
CITED2, ENSG00000234928, ENSG00000235497, TOB2, FGF21, PLEKHA4, MYOD1, AC139768.1, NOVA1-DT, LOC105374308, PDLIM5, ZNF347, IKZF2, SF3B3, DCAF10, ENSG00000223948, EMSY-DT, HTR3A, LRCH3, ENSG00000241859, RNU6-380P, STK17A, NAPA, AC034232.2, ENSG00000259066,
CEP55, PACRG, AL163974.1, WDFY3, TSNAX-DISC1, EEF1B2, DDC-AS1, MAP1LC3B, TVP23B, VPS13C, ENSG00000239523, RPL10P15, COQ10B, ENSG00000277826, MDH2, SLC25A10, AKAP12, ZNF25-DT, LINC01541, CPTP, UACA, SDAD1, ZNF165, TPCN1, MIR200CHG,
AC130415.1, SMIM15, TMEM218, ENSG00000177337, SYTL1, MYMX, GPR139, SNX5, CCDC15, DAND5, PRRX1, SNX16, CYMP, SH3YL1, LLPHP1, PAX3, AC020907.4, SNAP47, ENSG00000227028, RSPH3, FAM216A, DNAI3, ENSG00000280338, FAM133A, DENND5A,
MIR1206, SNHG31, AC026401.1, TRIM28, YPEL3, ENSG00000232718, SIRPB2, RNU6-1081P, IL4I1, DHCR7, TMEM106B, CRMP1, MAEL, DNALI1, AL645939.4, TTC39A, ENSG00000253549, CDC42SE2, ALDH1L2, LIN54, ST6GAL2, RPS9P4, ANKRD13B, ATXN3, LOC100420424,
SNHG20, ARHGEF25, WWP2, HSPB8, ANKRD29, C11orf58, LINC01018, PLD2, ANKIB1, NXNL2, ENSG00000268543, SOX4, TTC16, FAXDC2, TCP11L2, HTN1, ZNF578, KCTD18, ID2, TMTC4, SPIN1, RDH14, RPL23, TMEM74, RN7SL401P,
DNM1L, CNOT9, GORAB-AS1, AK9, PCBD2, CFDP1, PEX13, ZNF384, NEAT1, IL6ST-DT, FOXA3, LOC124902629, ENSG00000270257, AC027682.6, ENSG00000279620, KLHL11, LINC00626, RHEB, URM1, ENSG00000245970, AC067930.1, BRK1, ENSG00000256028, LINC03053, MET,
AP2S1, ENSG00000247311, DGKZ, ENSG00000243193, YPEL1, MAML2, ENSG00000111671, AC025437.4, ENSG00000254678, TBXT, IFT20, LIPA, ENSG00000276089, KIAA0930, SETDB1, FBXO17, SLC25A4, MIR3665, TRBV25-1, PSMB4, B4GAT1-DT, HYPK, TARS2, SNORD22, ENSG00000225969,
IFFO1, ENSG00000254313, NRG4, LOC105369167, ENSG00000236555, ENSG00000230731, SMARCD2, ENSG00000271714, SLC16A3, AC087045.2, CPNE4, MAP4K2, LOC117779438, MFN2, FAM174B, PLAG1, TXNIP, TMCC3, ENSG00000282989, CDCP1, PI4K2B, CCDC77, PRPF19P1, DNAJC6, ATP2B1,
FBXL6, RPA1, PSRC1, AC044839.3, C1orf210, CHRNB4, LOC105376060, GRIK2, AC087289.2, USP17L18, MIR4425, PRDM1, KLHL12, LIF-AS1, EIF3L, SLC25A26, TMEM109, CORIN, AL139099.4, ENSG00000258952, CIMAP1B, LOC100419913, ENHO, ENSG00000226693, SERGEF,
CRYL1, ACSM1, ENSG00000267162, RNU11, ENSG00000281501, VEGFA, INSM2, RNA5SP146, METAP2, C9orf152, ENSG00000279283, OR2AD1P, GTF2F2P2, CCDC159, MMEL1, ENSG00000246982, MATN1, CRNKL1, AL513211.1, TFCP2L1, LOC105374171, ENSG00000267552, MIR4458HG, COX17, TPO,
CBX1, SLC38A6, PLBD2, RFX3, KRT6A, STEAP2, RGS16, ENSG00000202360, ENSG00000245750, RNF220, CHSY3, ENSG00000164616, TMC5-AS1, ZNF594-DT, ACTRT3, UBE2D3, MYH9-DT, LINC01348, TTC39C, CCDC86, ZCCHC24, ENSG00000243402, MADD-AS1, AC124067.4, ENSG00000272086,
AC106820.4, POLR3A, WASHC5, RNA5SP132, MIR4279, ARHGEF38, LRRFIP1, ENSG00000236816, BRICD5, PPP1R16A, TEX38, ENSG00000198454, ENSG00000280734, MIR491, AP3M1, RAET1L, ENSG00000276064, MED14, PMEL, SCLY, ENSG00000260870, PDE4D, ZNF850-DT, SRD5A3-AS1, SOX5,
ENSG00000267173, SMPD3, STK32B, PODNL1, ENSG00000178882, ENSG00000260443, IGFBP3, SLC29A2, CSTF2, ATP6V1E2, C6orf136, EGR1, ENSG00000270982, NAPRT, BRPF1, SEPTIN4, ENSG00000233644, ENSG00000232553, PPCDC, DPAGT1, LPIN2, ENSG00000244358, ALG2, NCOA1, SAMD10,
ENSG00000270423, AL645608.2, HMG20B, PSEN2, EI24, RPS9, POLR1B, KCTD6, AREL1, ENSG00000248727, ZNF256, ENSG00000231170, AADACP1, MIR466, SNORD114-16, LOC100129847, AL035409.1, NOL8, ENSG00000269646, LMAN1L, RN7SKP276, IPO5, SLC38A12, PTOV1, NGF-AS1,
AC087235.2, ENSG00000213063, ARHGEF33, DNAJA1, SLFN11, DCAF12, LEMD3, SLC35A4, AL353622.2, LINC02285, AC092746.1, ENSG00000283467, CTU2, PPP1R1C, RN7SL311P, ENSG00000233578, LINC00327, BOLA1, LINC01762, PRR29-AS1, AL160006.1, GNB5, TSPAN15, MBD1, ENSG00000270330,
OTUB2, SWI5, SNX14, ZNF785, ENSG00000279586, LINC03015, RN7SL784P, TMEM25, TMEM230, LYPLAL1-DT, ZBTB40, ENSG00000258493, TTC12, CERT1, AL121772.2, LOC107984948, DNAH5-AS1, MED13L, ENSG00000213981, OLMALINC, ADAMTS7P3, AC026620.1, FRG1HP, ENSG00000267002, WFIKKN2,
ZNF146, USP47, AC068473.5, ENSG00000217746, AC009806.1, FRMD8, AC009950.1, DNAH7, ENSG00000244510, AKAP5, FKBP7, CDKAL1, EIF2AK3-DT, HDAC9, KRTAP4-3, DUOXA1, LUC7L, AC096540.1, VAC14, MIR3190, R3HCC1, HSD17B4, CASP9, PTPN3, ENSG00000186704,
LRRC20, TMEM63C, GPAT3, SYPL1P1, SIGMAR1, SYT8, SLC9A5, RALGPS2, RNF150, SARAF, ENSG00000217135, AC084125.1, AL592071.1, LINC02328, TDRD3, IGHV3-15, LOC105373888, HNRNPA1P42, CPSF4, CGRRF1, RAB17, ABR, FECH, AC092800.1, LOC124900383,
AL133481.3, UTP25, ZNF689, DUX4L27, HSPA14, GRM4, ENSG00000233255, HYDIN, DERL1, POLRMTP1, KCNH5, MIR4520-2, ATP2B1-AS1, PRKD2, TRIM9, PRR27, PITX3, TUBGCP5, ENSG00000216906, SLC30A9, CASC18, MAN1B1, PTGES2-DT, AC004156.1, WIZ,
BEST1, ZNF223, AC073288.2, TAFAZZIN, DDHD2, MSC, PARAIL, AC245052.1, ATP6V0B, LARGE-AS1, RBM45, KIN, FOXL1, HOMER1, SLC26A9, SLC6A12, LINC01923, ENSG00000260274, ENSG00000244295, ENSG00000271587, ENSG00000232830, ZNF56P, COMMD6, MIR4733HG, TLCD4-RWDD3,
ENSG00000242536, EEF1GP7, DYNC1I2, AC092171.4, KRTAP5-14P, DSCAM, SPINT1-AS1, SLMAP, ENSG00000216621, TEKT5, EPS15L1, ZNF350, SRP19, SCAI, ENSG00000251003, ZC3H11A, CT62, BICDL2, POLR3F, MIR4668, PPARD, TSPAN4, ENSG00000270354, ZNF66, MIR6853,
RHBG, IL40, C11orf52, RPL7, ENSG00000237276, ENSG00000231304, MTFR1L, NPHP1, ENSG00000237054, AP1G1, MTERF2, MIA2, CDH24, DIS3, CRYZ, ENSG00000196242, TPM3P9, PDYN-AS1, NECTIN3, MZT2A, RPL37P12, RYK, ENSG00000260290, AC064874.1, ENSG00000272921,
CRPPA, HSD17B1, IPCEF1, SAMD14, INTS8, RAB3D, AC135050.5, VLDLR-AS1, DEAF1, NNT, ENSG00000165121, NEU4, CYP19A1, KMT2D, ADCY2, TBK1, ENSG00000251161, H2BC26, ENSG00000281331, LOC101929536, ING4, AL592146.1, AL035420.3, CATSPER2P1, PROM2,
LRRC37A5P, MIR4527HG, TMEM51, MT-TE, FAM234A, RAD18, CRB1, WDCP, AL645608.1, ARVCF, CNDP2, ENSG00000226755, ENSG00000273154, PGAM2, MYO7A, ENSG00000236940, LINC00964, NDUFB3, RAB3IL1, IRF2BP1, PMS2P3, HCG22, PLXNB3, XRCC5, LOC105373876,
C6, DSP-AS1, AL359397.1, ARRB1, LOC124902079, RNA5SP430, DENND1A, ENSG00000253395, ABCG4, ENSG00000241651, ZNRF2, ENSG00000232467, TMEM170B, EYA2, ENSG00000261424, UBE2K, SZT2, MYNN, ENSG00000213713, MPHOSPH10, LGR4, KLK12, SNORD50B, SHANK2, HADH,
ZNF205, MYCL-AS1, ADCY1, GAB2, CDKN1A, IRX6, ZKSCAN4, H3-3B, ENSG00000228903, BCL10, AP000879.1, WNK1, SNHG11, PLEC, ENSG00000269516, PBRM1, RABGAP1L, LINC01870, WNT11, ACTR3C, SLC30A3, AKIRIN1P1, ZBTB37, TMEM106A, AC093025.1,
ENSG00000232799, APLP1, ENSG00000245552, TRPC6P9, IFI16, NHS, HTATIP2, LRMDA, ENSG00000280044, MBOAT2, ZNHIT1, PKNOX1, ENSG00000266575, NDC80, RPL13AP20, THAP4, PANK1-AS1, DDHD1-DT, ENSG00000224886, AC008763.1, SIAE, OXNAD1, SKI, CORO1A, CCSER1,
LINC00886, DNAI4, RPS15A, ARAP3, CD86, SLC13A2, LOC124900454, ENSG00000226041, ENSG00000279173, DLAT, MAL2, NPW, SMARCAL1, PAIP2, PGLS-DT, ENSG00000276673, DAXX, ENSG00000249540, LINC01717, ENSG00000258205, AL441943.1, PVALEF, GACAT3, MT3, GRK6,
FYB1, ENSG00000258380, MIOXP1, DUSP29, ENSG00000266473, MRPS15, ENSG00000232354, DAAM2, PLEKHG3, KIF25, SYPL1, GAL3ST2, GUSBP5, PAQR3, MIR4654, TNIP2, AC114489.1, ST20, ENSG00000255807, SNED1, PCP4L1, ENSG00000272834, MAPK1IP1L, DNAJC16, OTUD6B,
WDR7, LTBP4, ENSG00000237722, PDLIM3, SPINT1, USP19, AL138831.2, ENSG00000187695, ENSG00000267740, FAM219B, MIR924HG, ARL10, ENSG00000234261, IL17A, PROZ, AC106875.2, PARP16, C8orf74, FERRY3, LOC124902860, MSI2, PPM1K, ZNF219, AK3, MT1P3,
ENSG00000145391, SMIM22, MIR6892, GBX2, PLAAT2, AC010997.3, AL591222.1, DPH5, ENSG00000231207, AC048344.4, ZNG1A, ENSG00000232487, SORL1, SEC63, FXYD6-AS1, ENSG00000279306, FAM135B, TTC7B, CACNG7, ENSG00000280348, ENSG00000258404, CCNK, ZNF3, AC137894.1, RNU6-92P,
MIR4449, AP005329.3, RNA5SP472, SCUBE2, TSSC4, MIR554, MCAM, MNT, AL138808.1, ZNF271P, PLEKHH3, MROH7-TTC4, AP000757.2, LRRC8D, TPRXL, NFE2L3, MEST, COXFA4, JMJD1C, LINC01781, TGFA, ENSG00000274235, RNU6-369P, MIR4802, MIR3913-1,
RARA, PPP6R2, ZNF385D-AS2, MOB4, DPYSL3, VRK3, DHDDS, C4orf36, AC015908.2, SLC35F4, SPACA5, NUP205, BMPR1A, NUP107, MYO5B, NUDCD2, PPP2R2B, FARP1, EIF3B, ACAA2, AC016907.2, ENSG00000229961, MKRN3, ENSG00000260269, AP001626.1,
MAP3K13, TTYH3, UHMK1, ADAR, SLC22A17, RAB40A, RBMS3, PTENP1-AS, CEP164, RETNLB, ENSG00000228340, PARP12, DAZAP1, SCGB2A1, SACK1A, MIR6745, LNCATV, WFDC1, ESYT1, ZNF24, GATM, MIR338, KCP, RGS9BP, VPS16,
LAIR1, ANAPC4, RNF223, RIGI, ENSG00000254973, APBB3, SENP7, CLCC1, MT-TA, FAM78B, SMUG1, APOC2, KCNN3, IFT172, PLEKHG1, ADCK1, LINC02453, PCLAF, SCAF11, ZBTB17, ENSG00000255949, HIKESHI, ENSG00000228799, CHRNB1, NRP1,
NUP88, DCPS, LINC02525, TYW1, LINC01572, ARFGAP3, SNORA51, ENSG00000259304, AC074032.1, SYSRN, ADAD1, LAYN, KRT18, AC005540.1, THRAP3, PHETA1, UBTD1, ENSG00000237193, NTMT2, DDX23, DUX4L17, MAGEA12, LITAF, TMEM109-DT, JADE3,
ENSG00000254616, CSGALNACT2, AC025465.3, FN3K, ENSG00000253603, CTSE, RN7SL68P, RNU6ATAC27P, TMEM216, PGD, RNU6ATAC, AC010745.3, AL450345.1, TNFRSF11A, KLC1, FAM107B, AMOTL1, ENSG00000215154, MAF, PDE8A, FUCA1, ENSG00000245910, ENSG00000279103, MRNIP-DT, ZNF608,
MEIS2, ENSG00000259356, ZNF805, ENSG00000226314, ENSG00000230295, ENSG00000239641, ENSG00000271741, AL449983.1, MAST1, LMBR1L, INPP5E, OAZ2, RBM23, LONRF3, ENSG00000233482, RPIA, MAP7D3, AC026461.3, ZBTB20-AS1, KLHDC4, AP001178.1, CDT1, MPZL3, ENSG00000263798, ZSCAN2,
ENSG00000236658, FAAP100, GUK1, DGAT2, YPEL2, TUT1, RPL6, LINC02724, ENSG00000255838, MARK4, PPP2R3B, PGPEP1, GRIP1, PDCD10, ORC4, PHLDA3, EIF4G3, B9D1, AC022034.3, AMN1, HCG25, LOC128071543, GRHL2-DT, MIR449A, UBALD1,
PICART1, EME1, MIA3, HDAC5, MTCL1, IER2, ENSG00000119812, GCC2, RNLS, ENSG00000261606, SCMH1, NEUROD2, ZSWIM4, LEKR1, MFSD1, ENSG00000235901, CELF3, PEDS1-UBE2V1, ANKRD36B, ENSG00000272741, PLBD1, MYH9, RN7SKP56, AC099788.1, FFAR4,
MIR4736, ZBED3-AS1, ARF5, IL17RA, DKK3, CCNG2, AP002383.2, ENSG00000253923, LOC101060021, MIR5579, ZNHIT6, MAK, TATDN3, ZMYM4, PUS7L, AC007193.1, SOX14, KRTAP15-1, ZNF324B, SLC41A1, RPS18, ATP5F1E, RPL18AP13, PELATON, LENEP,
SNIP1, ZNF892, GRIN2B, KPNB1-DT, PCBP4, AC087588.2, KCNC3, ENSG00000270993, RASSF5, AC011257.1, CMAS, TVP23C, ENSG00000241073, AC005154.3, RUSF1, TACR1-AS1, P4HB, SNAP23, ANKRD46, MIR5195, MAN2A1, ENSG00000226068, ENSG00000253889, ENSG00000230434, MIR1295B,
ENSG00000230330, MIR3685, TTI2, LAMTOR1, RAI14, ENSG00000258120, ROM1, PROC, INTS14, EEA1, ENSG00000258033, MASP1, ATG3, RIPOR1, GYG1, RB1-DT, SERPINB8, NLGN4X, REV3L, VTA1, SRXN1, CSNK1A1, CHST11, ENSG00000225579, ENSG00000228312,
GINS1, NDUFB6, AL359878.1, PFN4, DPCD, MYG1, CNBD2, NSUN2, MIR602, ENSG00000279567, RNA5SP379, ENSG00000229498, RPS5P4, LOC122526780, LINGO3, STRN4, CASTOR1, MRPS35, LINC01608, TINAG, ABCA12, N4BP2, RNU4-75P, LRIG2-DT, COPS5P2,
ENSG00000261077, TCF12, ENSG00000279444, PKN3, RACK1, RBKS, ENSG00000235945, ANKRD27, PSME3IP1, ENSG00000250900, ZWINT, TRIM67, RANBP1, ADAD2-AS1, RN7SL735P, RO60, GOT2, ELFN1, ENSG00000269145, ING2, CUL9, INSR, UTP4, ITPRID2, ENSG00000214041,
AC009495.3, SLAMF9, AKT3-IT1, IKZF3, MYB, AC009961.1, CD53, PDE6B, LOC105375753, ZNF23, ENSG00000279815, SPATA2, TECTA, LINC02688, AL592431.2, CALR, GRAMD2B, ENSG00000218676, SLC6A3, AC073062.1, AC066612.2, RNU6-182P, SEMA5A, FMC1, TLR1,
PKP3, ALK, ENSG00000187999, ENSG00000267348, INPP5K, MSL2, PREPL, LYRM2, ASXL2, TSPAN3, SQLE, ENSG00000272897, MORN2, MBNL1, ENSG00000272822, ACTL6B, C1orf185, NCOR1, SPOP, LINC01273, PRELID3A, MIPEPP3, AC083801.2, NOP53, SLC2A9,
ENSG00000231031, SMAD4, NAA80, CNST, ENSG00000228201, ACOT11, ARF6, TSNAX-DT, MRO, NRCAM, STAB1, CHRNE, AC124067.1, ENSG00000242150, MNS1, TMEM43, RNU2-12P, GNA14, AP1M1, ENTPD4, NLRP6, TRAM1, HILPDA-AS1, SCARNA13, MORN1,
ABITRAM, LINC01280, SGPP2, REXO1, AC004918.4, NUP42, TTC12-DT, DAP3, AL590648.2, UBE3C, AC068987.2, RPS6KL1, GPR55, KANSL1-AS1, PPRC1, CALD1, MEG3, ACTN2, NEK10, LOC101927511, ACSF3, RNU6-364P, MIR4310, SLC36A4, CSNK1G1,
AL353732.1, AL360268.1, SULT2B1, ZNF280D, RNU7-119P, NAA30, REXO5, IPMK, ENSG00000255125, TRADD, RBCK1, PIGF, ENSG00000234699, SNORD61, AC005381.1, WWC2-AS2, AVPR1B-DT, ARMC8, OSBPL5, MCOLN1, NUTF2, ENSG00000231741, XPOT, RNU7-105P, GALNT3,
DHX33, ENSG00000259164, CNPY4, GNL2, IQANK1, OGFRL1, EPG5, AC142472.1, LIG1, AC011491.3, TAS1R1, VPS9D1, ENSG00000226827, RABGAP1L-DT, CHAF1B, CRY1, ENSG00000268564, ELOB, RNA5SP456, ENSG00000237329, WDR26, AC083843.2, AL080276.2, LOC124900453, ARID2,
SMARCD1, MAD2L1, LOC102724551, ATP6V1C1, TOGARAM2, ENSG00000253391, OS9, MRPS18C, MAST2, ADGRF1, RDX, ARID1B, EPIC1, SCRN3, SLC37A3, ENSG00000273189, CAMLG, PHLDB1, STXBP3, DENND3, SNHG12, TAF11L12, NECTIN2, RNU7-54P, LOC124904553,
AC116025.2, DLEU2, SPMIP6, CSPG4P13, KU-MEL-3, SSH2, ANKRD28, OR2F1, CPNE2, RAMACL, MIR153-1, ACOT13, ENSG00000254502, ZNF513, TMEM39A, MCTS1, TM9SF3, ENSG00000176700, ENSG00000197912, LY6G6F, AL590483.2, MAGI1-AS1, RPL10P7, ENSG00000254537, TCIRG1,
GSTO2, CXXC4, RGS12, UQCRC1, PLAC1, ZNF639, HISLA, S100A13, SPOUT1, ZNF225-AS1, TRMO, MAD2L1BP, ENSG00000270188, FBXO16, MPP2, LINC01524, TRAPPC2B, EP300, TAMM41, SDHAF4, NMU, INPP4B, ERG, RPS5P2, AFTPH,
AC020558.2, PRKAR2B, LOC124900275, MED28P5, PRR15L, PIGO, ANGEL1, JTB-DT, LAMA3, AC113139.1, LOC105370947, SNORD67, LINC02709, ZNF483, TBL1XR1, DNAJC27, ENSG00000248019, ZNF211, SAXO1, ATAD3A, TASOR, LYST, SIK2, IGF2R, RESF1,
ENSG00000261793, GCKR, RPS13P1, ENSG00000279743, SNORD27, FAT3, CSNK1G3, MIR1202, LOC124901197, AC106874.1, UQCRB-AS1, MED12, ATP1A3, NXT1, PAM16, MAP1LC3B2, NR1H2, TST, REXO4, MAST4, BRI3, LCE1E, H3C7, DNLZ, ENSG00000259088,
ENSG00000279140, LINC01968, ECHDC1, PLEKHA6, LIN9, C5orf47, SNX11, ENSG00000283686, FBXO27, HDAC6, ENSG00000263963, ASB1, MLF1, SUDS3, QPRT, HAGHL, MIR135A1, SLC43A1, RBM27, ENSG00000261416, WNT10A, ENSG00000231533, TM2D1, TPBG, LINC01066,
AP5M1, AC007036.2, ESCO1, KRT7-AS, ENSG00000144785, AC005901.1, GAMT, AC111152.2, DPH3, AC100863.1, BCOR, DIS3L2, ENSG00000259826, ENSG00000259558, PTPRZ1, ENSG00000225979, AC005746.1, ENSG00000272894, ENSG00000264289, ENSG00000229609, SRSF10, TRPC6, ZFAND4, TXNDC12-AS1, PDXP-DT,
MEX3A, DBX2, ROBO1, PIR, GALNT12, ENSG00000230630, CFHR1, AC090503.1, ENSG00000256148, FUZ, TAF11, ENSG00000243766, DCAF4, ZNF568, LOC101059974, WFS1, RNA5SP101, IGF2BP2-AS1, ENSG00000228143, SUPT3H, ENSG00000273291, ENSG00000280404, ENSG00000235371, HEXD, GABRB3,
MT-TL2, TMEM123-DT, RPRD1A, ENSG00000257823, ENSG00000234692, SPOCK2, MAN2C1, RPS27, SIM1, MIR4505, AC004253.2, TRAM2, RNU2-60P, ATP5PBP8, CC2D1A, PABPC4, PLAC9, GDF11, CEP170, TMEM160, ARNT, ARMC9, ZNF861P, SMCO4, TRAF3
